# TnrA / PucR – Nitrogen Limitation iModulon

Organism: Bacillus subtilis 168
Source: iModulonDB, dataset nicolas
Method: independent component analysis of an RNA expression compendium
Expression variance explained: 0.17%

Member genes:
- ansZ (BSU_02690): L-asparaginase [Amino acid transport and metabolism]
- nasC (BSU_03310): nitrate reductase (catalytic subunit) [Energy production and conversion]
- nasB (BSU_03320): nitrate reductase (electron transfer subunit) [Energy production and conversion]
- nasA (BSU_03330): nitrate transporter [Inorganic ion transport and metabolism]
- pucE (BSU_32470): xanthine dehydrogenase [Energy production and conversion]
- pucD (BSU_32480): xanthine dehydrogenase [Energy production and conversion]
- pucC (BSU_32490): xanthine dehydrogenase [Energy production and conversion]
- pucB (BSU_32500): xanthine dehydrogenase [Function unknown]
- nrgA (BSU_36510): ammonium transporter [Inorganic ion transport and metabolism]
- nrgB (BSU_36520): nitrogen-regulated PII protein [Transcription]

Regulator: [SigA  and  TnrA]  or  [SigA  and  PucR]
Function: Ammonium uptake, utilization of nitrate and xanthine. Suggests nitrate limitation in the BT condition
Category: Multi-Purpose
Overlap with the known regulon: precision 90%, recall 17%
